# C80

Organism: Homo sapiens
Source: Enrichr library DepMap CRISPR GeneDependency CellLines 2023
Set type: genes whose CRISPR knockout reduces the fitness of a cancer cell line
Resource: https://depmap.org/

Genes (379):
H2AC25, PTK2, HSD17B12, ISYNA1, ANKRD65, TMEM230, GCN1, BRK1, ATP5MK, PDS5A, CHKA, RITA1, NIPBL, UBE2A, SLC3A2, NOA1, PPP1R3E, ENDOV, UBE3D, HJV, AP1B1, TMEM178A, SERINC4, ABHD16A, GSDMD,
TADA1, NDUFB8, CSH2, BORCS7, MRPS6, ERAL1, ENDOG, KCNJ9, HNRNPA1L2, MRPS18B, SGCE, METTL17, CDK5RAP3, CPAMD8, H3C4, CAD, USE1, BRAF, ARMH1, IGFBP3, NISCH, GATC, SDF2L1, DNAAF5, SOWAHC,
FOXO3, SLC15A3, VMA21, UBE2V1, ZNF417, CLTCL1, MAP3K6, SMARCD2, PHF12, GART, UNC50, CSTF2, TRIM46, PTMS, SACK1E, LUC7L2, MOK, MARCHF9, UBR5, FBXL6, REG1A, PFAS, GTF2A1L, ATP23, CD6,
PRR7, KMT2B, H4C7, UMPS, TMEM242, RAF1, HNRNPUL2, H1-2, SLC19A2, PIK3CD, MRPL9, TCF7L2, POLR2M, RNF31, RPUSD4, UBE2O, SCO2, INTS10, CLK2, EPOP, C1orf122, MEN1, H2AC7, COX5B, MRPL3,
HNF1A, KRTAP17-1, TAF1D, HSD11B1, PCM1, KMT2D, ATP6V0E2, MARCHF6, KIFBP, STX4, MRPL40, LCMT2, MRPL16, E2F3, MRPL18, TRMT61B, UGP2, YEATS2, MRPS31, LAMTOR4, MRM2, HOXA11, LAGE3, MARCHF5, LRRC37A3,
TBC1D20, HUS1, SPNS1, NAA30, RAB7A, KATNB1, IL18, HSF1, ARPP19, COG4, DPY30, TUBB4B, MAP3K2, SLIRP, ACACA, PCNX3, SMIM3, FIBCD1, CELF1, PSPC1, HARS2, HOXB5, RABIF, CASC3, CTNNB1,
KLF5, TTC7A, ZNF587, MRPL44, BAP1, WHAMM, PIGH, MINDY2, LEMD2, TRIM61, EMC4, PRAMEF14, KCTD10, SLC25A1, MICOS10, RABAC1, ILK, UAP1, MTMR4, PSMB11, UBAP2L, CKS2, SREBF1, PCGF6, CDX2,
C1QBP, ENO1, PAQR6, KRAS, OR4D2, TFAP4, HIGD2A, CITED4, ZNF205, MTFP1, CNIH4, LTF, AMFR, WDR48, RNF168, YJEFN3, RARS2, C2orf68, SOX9, GBX2, MZF1, CLDN19, MRPS35, AURKAIP1, GADD45GIP1,
COASY, ADRM1, HOXB8, SP1, GOLGA6B, VPS4A, VCF2, MZT2A, KDM5C, CCDC17, NCKAP1, SPPL2C, RASL10B, SETX, STAT5A, ARID1A, UGCG, ELAVL1, MYBL2, MEAF6, TADA2A, GID4, ZNF329, MT2A, HOXC13,
LOXL1, TECR, HECTD3, CALML6, FNDC10, COG7, PRDX2, TCERG1, MUC20, SLC17A9, FADD, OR2T2, MAPK15, THUMPD2, CTAGE9, BHLHE22, RAB11A, POFUT4, RRAD, KLF16, FERMT1, SNX12, COX6C, CDC25A, MTRF1L,
SLC61A1, PPP6C, CCDC24, EXOC2, RIT1, PPCS, CACNB3, FASN, HES1, SMIM7, UFL1, MED19, WAC, SNRNP48, RPE65, SAMHD1, NFATC2IP, UBE2Z, XXYLT1, ESRP2, CCND2, COPS9, SATB2, RGP1, OST4,
RHEX, MATN1, MRPS28, CEACAM6, ADAT3, SCYL1, PARL, NANOS1, AGR2, IGSF3, TAF6L, CCDC43, NDUFA6, ANP32E, PIK3CA, MRPL48, WAPL, EAF1, UQCRQ, RFWD3, MED24, ATP5ME, MRM1, TTLL11, NDUFAF4,
TAFAZZIN, MAPK3, TACSTD2, WARS2, EMC6, MRPS27, MRPS30, CEP43, TEDC2, ABHD11, CDK6, ASCC3, EIF3L, SUZ12, VEZF1, MARCHF4, APH1A, RABL2A, CCDC62, IPPK, NOTCH1, DNAJB12, UFM1, EML4, SMDT1,
ENKD1, SPTSSA, TOX4, FAAP20, RAB6A, KDM8, ICAM5, RAB10, TRNP1, KREMEN2, ZNF428, MRPL28, ZNF593, TMEM167A, MRPL17, TSFM, SAMD4B, IRS2, HAPLN2, ADSS2, SHC1, SHISAL2A, IER3IP1, KIF14, PPA2,
ZFC3H1, YAP1, STOX1, XAGE3, BLTP2, LARP6, OR4K1, POU2F1, ANKRD39, OR51M1, DNM3, MPI, RCN1, CERS2, FZR1, TUFM, FAF2, RICTOR, MCMBP, SCG5, GNAQ, TIMMDC1, ABHD15, C17orf58, MRPL19,
FKBP1A, SETDB1, HEATR3, DDA1
